histone demethylase activity
Homo sapiens, Harmonizome dataset GO Molecular Function Annotations 2015

Catalysis of the removal of a methyl group from a histone. (Gene Ontology, GO_0032452)

Link: http://amigo.geneontology.org/amigo/term/GO:0032452
Set type: molecular function

Genes (20):
JARID2, JMJD6, KDM1A, KDM1B, KDM2A, KDM2B, KDM4A, KDM4C, KDM4D, KDM5B, KDM5C, KDM5D, KDM6A, KDM6B, KDM7A, KDM8, PHF2, PHF8, RIOX1, UTY
